Helicobacter pylori: curated Gene Ontology annotations
Source: UniProt-GOA
Evidence codes: EXP inferred from experiment; IDA direct assay; IMP mutant phenotype; IPI physical interaction; ISS sequence or structural similarity

cytoplasm (cellular component, GO:0005737)
- fucT (Alpha-(1,3)-fucosyltransferase FucT): located in, EXP PMID:9261149

extracellular exosome (cellular component, GO:0070062)
- cagA (CagA): part of, IDA PMID:20659286

membrane (cellular component, GO:0016020)
- fucT: located in, IDA PMID:9261149

plasma membrane (cellular component, GO:0005886)
- ccoP (Cbb3-type cytochrome c oxidase subunit CcoP): located in, ISS
- dadA (D-amino acid dehydrogenase): located in, EXP PMID:19212808

4-galactosyl-N-acetylglucosaminide 3-alpha-L-fucosyltransferase activity (molecular function, GO:0017083)
- fucT: enables, EXP PMID:16150700; enables, EXP PMID:12676935; enables, IMP PMID:9261149

NADP binding (molecular function, GO:0050661)
- aroE (Shikimate dehydrogenase (NADP(+))): enables, IDA PMID:16972983

diaminopimelate decarboxylase activity (molecular function, GO:0008836)
- lysA (Diaminopimelate decarboxylase): enables, EXP PMID:18508763

fucose binding (molecular function, GO:0042806)
- fucT: enables, IPI with GDP-fucose PMID:17251184

identical protein binding (molecular function, GO:0042802)
- cag-alfa (Bacterial type II secretion system protein E domain-containing protein): enables, IPI with UniProtKB:Q7BK04 PMID:11196647; enables, IPI with UniProtKB:Q7BK04 PMID:12727865
- tsaA (26 kDa antigen): enables, IPI with UniProtKB:Q5UC28 PMID:16481626
- fucT: enables, IPI with UniProtKB:O30511 PMID:16800635
- ahpC (26 kDa antigen): enables, IPI with UniProtKB:Q5FZJ0 PMID:16481626
- frxA (Nitroreductase domain-containing protein): enables, IPI with UniProtKB:Q7BGI8 PMID:11196647; enables, IPI with UniProtKB:Q7BGI8 PMID:25132107

protein binding (molecular function, GO:0005515)
- cagA: enables, IPI with UniProtKB:O60716 PMID:19604117; enables, IPI with UniProtKB:P12830 PMID:19604117; enables, IPI with UniProtKB:D9I9X8 PMID:27544325
- cag-alfa: enables, IPI with UniProtKB:O25990 PMID:11196647; enables, IPI with UniProtKB:O25990 PMID:15133060
- virB11 (Bacterial type II secretion system protein E domain-containing protein): enables, IPI with UniProtKB:O25990 PMID:17972918

shikimate 3-dehydrogenase (NADP+) activity (molecular function, GO:0004764)
- aroE: enables, IDA PMID:16972983

Lewis a epitope biosynthetic process (biological process, GO:0010493)
- fucT: involved in, IMP PMID:9261149

Lewis x epitope biosynthetic process (biological process, GO:0106402)
- fucT: involved in, IMP PMID:16800635

chorismate biosynthetic process (biological process, GO:0009423)
- aroE: involved in, IDA PMID:16972983

copper ion transport (biological process, GO:0006825)
- copA (Copper-transporting ATPase): involved in, IMP PMID:9440521

protein secretion by the type IV secretion system (biological process, GO:0030255)
- cagY (CagY protein): involved in, IMP PMID:23468628

shikimate metabolic process (biological process, GO:0019632)
- aroE: involved in, IDA PMID:16972983

symbiont-mediated perturbation of host immune response (biological process, GO:0052553)
- dupA (Duodenal ulcer-promoting protein A): involved in, EXP PMID:20533870

symbiont-mediated perturbation of host tight cell-cell junction (biological process, GO:0098865)
- cagA: involved in, IMP PMID:24287273

translocation of peptides or proteins into host (biological process, GO:0042000)
- cagF (CagF): involved in, IMP PMID:17768234
